Suprabasal 1, Skin
Homo sapiens, singleCellBase

Papers: Single-cell RNA sequencing reveals cell type-specific HPV expression in hyperplastic skin lesions
Tissue: Skin

Markers, PMID 31425970 (10):
DBI, DSC2, DSG1, DSP, FABP5, KRT1, KRT10, LY6D, S100A8, SAT1
